CORTICOSTERONE
Homo sapiens, Probes & Drugs

Targets (18):
- SLCO1A1: cellular pActivity 5.28
- SIGMAR1 (sigma receptor chaperone 1): biochemical pActivity 4.45
- HSD11B1 (hydroxysteroid 11-beta dehydrogenase 1): substrate
- AR (androgen receptor): biochemical pActivity 4.63
- MTOR (mechanistic target of rapamycin kinase): cellular pActivity 4.78
- NFKB1 (nuclear factor kappa B subunit 1): biochemical pActivity 7.7
- PTPN11 (protein tyrosine phosphatase non-receptor type 11): biochemical pActivity 6.55
- CYP3A4 (cytochrome P450 family 3 subfamily A member 4): biochemical pActivity 5.1
- NR3C2 (nuclear receptor subfamily 3 group C member 2): agonist, inhibitor; biochemical pActivity 9.3
- SLC22A3 (solute carrier family 22 member 3): cellular pActivity 6.17
- SLC22A1 (solute carrier family 22 member 1): cellular pActivity 4.9
- THPO (thrombopoietin): biochemical pActivity 5.9
- SERPINA6 (serpin family A member 6): biochemical pActivity 7.54
- HIF1A (hypoxia inducible factor 1 subunit alpha): biochemical pActivity 7.2
- SHBG (sex hormone binding globulin): biochemical pActivity 6.34
- NR3C1 (nuclear receptor subfamily 3 group C member 1): agonist; biochemical pActivity 7.2
- SLC22A2 (solute carrier family 22 member 2): cellular pActivity 4.47
- HSD17B10 (hydroxysteroid 17-beta dehydrogenase 10): biochemical pActivity 4.6
